Organism: Bos taurus
Source: Gene Ontology annotations
Aspect: biological process
Evidence codes: IBA biological aspect of ancestor; IEA electronic annotation; ISS sequence or structural similarity

Genes annotated directly (4):
- CASR: involved in, IBA
- EPB41 (erythrocyte membrane protein band 4.1): involved in, ISS
- SLC8A1 (solute carrier family 8 member A1): involved in, ISS
- STIM1 (stromal interaction molecule 1): involved in, ISS

Genes annotated directly: involved in, IEA (8):
- ANK2 (ankyrin 2)
- CACNA2D1
- GRIN3B (glutamate ionotropic receptor NMDA type subunit 3B)
- JPH4 (junctophilin 4)
- ORAI1
- PKD2 (polycystin 2, transient receptor potential cation channel)
- PLN (phospholamban)
- TMX1 (thioredoxin related transmembrane protein 1)

Further genes annotated to more specific terms (72):
A0A3Q1MR28, AFG3L2, AKAP6, ANXA5, ANXA6, ATP1B1, ATP2A1, CACNG1, CACNG6, CALM, CALM2, CAPN3, CAV3, CBARP, CCL2, CCL3, CCL5, CD19, CD84, CRACR2A, CTNNB1, CXCL10, CXCL11, CXCL12, CXCL9,
CXCR3, DHRS7C, EFHB, EPO, F2R, F2RL3, FCRL3, FKBP1A, FKBP1B, FYN, GCG, GPER1, GRAMD2A, GRM6, HOMER1, HOMER3, INPP5K, KCNK16, KCNN4, LOC112445968, LOC783879, MCUB, MS4A1, MYLK, NPSR1,
P2RX4, PACSIN3, PDGFRB, PDPK1, PLCG1, PML, PSEN2, PTK2B, RYR2, SARAF, SLC30A1, SNCA, SPG7, STIM2, TMEM38A, TMEM38B, TRPC1, UBASH3B, UCP2, VASP, WFS1, WNK3

GO term: regulation of calcium ion transport
Any process that modulates the frequency, rate or extent of the directed movement of calcium ions into, out of or within a cell, or between cells, by means of some agent such as a transporter or pore.
Identifier: GO:0051924
Synonyms: regulation of calcium transport
Parent terms: is a regulation of metal ion transport
Regulates: regulates calcium ion transport
Child terms with annotated genes: negative regulation of calcium ion transport (11); positive regulation of calcium ion transport (30); regulation of calcium ion import (13); regulation of calcium ion import into sarcoplasmic reticulum (2); regulation of calcium ion transmembrane transport (50); regulation of store-operated calcium entry (8)
